GeneRIF Biological Term Annotations
Organism: Homo sapiens
Source: Harmonizome
Statements describing functions of genes distilled from biomedical publications

ACADM, ETFA, ETFB, NQO1, SDHA (flavoprotein)
NUDT1, NUDT10, NUDT11, NUDT21 (nudix)
PAFAH2, PLA2G7 (pafahs)
PLA2G2A, SERAC1 (phosphatidylglycerol)
ARHGAP35, S100A3 (ss2)
NAT1, NAT2 (caffeic)
IGF1, IGF2, MIR483, SMAD4 (mir4833p)
BID, CSK, CTSD (phe183)
ACVR1, BMPR1A, NOG (fibrodysplasia)
BCL2A1, DDX3Y, ARHGAP45 (mhags)
CRYAB, ENO1, GAPDH, MDM2 (glyceraldehyde; An aldotriose comprising propanal having hydroxy groups at the 2- and 3-positions. It plays role in the formation of advanced glycation end-products (AGEs), a deleterious accompaniment to ageing. (Chemical Entities of Biological Interest Ontology, CHEBI_5445))
BACH2, BCR, HMOX1 (s521)
EDNRA, EDNRB (endothelins)
ATRIP, VPS36 (glue)
JUN, PKD1 (pupy)
ERCC2, PRDM5, ZNF469 (brittle)
PDGFRB, PTPRG (myofibromatosis)
CXCL8, IL10 (monocyes)
TAS2R38, TRPV1 (tasting)
LACTB, SLC29A1 (g24)
IL18, S100A7A, TLR4 (s100a15)
ITGA2B, ITGB3, PPP1CA, PPP1CB, PPP1CC (ppp1c)
IL21, ITGA1, ITGA2, PSMB8, PSMB9, SPP1 (labial)
HLA-C, HLA-DQB1, HLA-DRB1 (drb01)
ATF3, CPB2, GHRL, LEPQTL1 (ethinyl)
IFNA4, IFNB1 (soc3)
APOE, CYP2C19, CYP2D6 (anticholinergic)
ORAI1, STIM1 (miosis; Abnormal (non-physiological) constriction of the pupil. (Human Phenotype Ontology, HP_0000616))
GALNS, GLB1 (morquio)
MMP2, MMP9 (p23p23)
